Organism: Homo sapiens
Source: miEAA, miRTarBase mature

microRNAs (64):
hsa-miR-4495 hsa-miR-520c-3p hsa-miR-3929 hsa-miR-4421 hsa-miR-10a-3p hsa-miR-3671 hsa-miR-2681-5p hsa-miR-4708-3p hsa-miR-27b-3p hsa-miR-4263 hsa-miR-4478 hsa-miR-10b-5p hsa-miR-342-3p hsa-miR-302d-3p hsa-miR-4768-3p hsa-miR-885-5p hsa-miR-301b-3p hsa-miR-130b-3p hsa-miR-7-5p hsa-miR-520a-3p hsa-miR-548t-5p hsa-miR-520e-3p hsa-miR-216a-3p hsa-miR-335-5p hsa-miR-4653-5p
hsa-miR-3065-5p hsa-miR-665 hsa-miR-124-3p hsa-miR-301a-3p hsa-miR-504-5p hsa-miR-520b-3p hsa-miR-373-3p hsa-miR-454-3p hsa-miR-3681-3p hsa-miR-218-5p hsa-miR-519c-3p hsa-miR-607 hsa-miR-27a-3p hsa-miR-520d-3p hsa-miR-372-3p hsa-miR-6748-3p hsa-miR-3662 hsa-miR-302b-3p hsa-miR-302e hsa-miR-519b-3p hsa-miR-4663 hsa-miR-5582-5p hsa-miR-302c-3p hsa-miR-128-3p hsa-miR-4695-5p
hsa-miR-302a-3p hsa-miR-6739-3p hsa-miR-130a-3p hsa-miR-3666 hsa-miR-5699-3p hsa-miR-548az-5p hsa-miR-375-3p hsa-miR-224-5p hsa-miR-10a-5p hsa-miR-519a-3p hsa-miR-6884-5p hsa-miR-4295 hsa-miR-485-5p hsa-miR-4433a-3p

microRNA set: HOXB3
